Transcription factor: ZNF548 (zinc finger protein 548)
Species: Homo sapiens
Database: ChEA3 tissue library, ovary
Content: genes co-expressed with the factor in samples of this tissue

Co-expressed genes (300):
TIGD1, ZNF649, TRIM34, HNMT, ZNF624, METTL6, RP11-407P18.1, DCAF10, ANKRD45, ZNF350, KANSL1L, ST7, ZNF543, ZNF224, ZNF254, ZNF813, RBM43, ZNF660, CHIAP2, POF1B, ZNF66, ZNF587, PBOV1, PTBP2, ZNF808,
SCAI, TRMT9B, SENP7, ZNF235, ZNF605, ATF7IP2, CCSER1, NXNL2, ZNF75BP, ZNF578, ZNF468, ZNF493, LRRIQ1, BTBD10P1, RP11-231P20.2, EFCAB11, N4BP2L2, RP3-499B10.3, ZNF844, AC004987.9, ZNF845, ZNF772, AGO3, TXNP1, SEPTIN14P19,
ZNF283, CFAP91, STX19, NNT, CARF, ZNF208, GLIPR1L2, PLEKHA3, NAALADL2, CLLU1, GPA33, SFTPA1, RP11-552E4.3, ZNF701, P2RY10, CLCN1, ZNF528, CTD-2183H9.3, DYNC2LI1, KLHL27, DENND1B, MLH3, RP11-309P22.1, GDAP2, OR7D4,
OR5AN1, CD33, ZNF285, METTL14, TADA1, ZNF273, RP11-216M21.9, NYAP2, MTND5P6, CHP2, ZNF829, FSIP2, MYO1A, RP13-580B18.1, OLFM4, ZNF184, C1orf146, RP11-111F5.6, EBF2, EPC1, WHAMMP3, ZNF816, TMEM207, SYPL1, EYS,
SWT1, USP33, MTND5P35, OR4A19P, C11orf40, AOPEP, FTH1P22, ZMYM6, VPS54, ZNF506, AIFM1P1, PSPHP1, LGALS4, APOBEC1, OR14J1, SLC25A40, DPEP1, CH17-248H7.3, PCBD2, OR7E116P, CXorf66, USP9YP4, PHGR1, PCNP, ALG3P1,
ZNF708, RPL7AP65, UBE2V2P2, TOR1AIP2, CMB9-14B22.1, MS4A8, EPS8L3, ASB3, TNFSF13, PCDHB1, YWHAEP7, RP11-368M16.7, C3orf38, CCDC125, VWA5A, MTND4P11, UBXN10, RP11-164A6.1, ZNF625-ZNF20, ZNF304, FAM228B, RP11-535N6.2, AC004004.2, GPATCH2, CRIPTO,
DPH3P1, CYP3A5, CYCSP38, SPEF2, OR6V1, ZNF148, PMS2P4, RP11-169D4.3, CHCHD2P5, SSUH2, ZNF684, DEFA6, TRIM60P17, RP11-726G23.12, RP11-626A5.2, RP11-160N1.11, GLYATL3, DAMA-236L13.19, LY6G6D, RP11-807E13.2, ATG4AP1, OR7D1P, PACRG, ZNF559, RP11-68D16.1,
RP11-680G24.1, ZNF971P, AP000275.64, RP11-230C9.1, RP11-43A1.1, RP11-123C5.5, RP1-128O3.5, RP11-432I13.5, RP11-701B6.1, RP4-682E18.1, PRMT5P1, RP11-665E10.5, MRPS31, ZNF527, TMEM50B, N4BP2L1, ZNF765, LCLAT1, PIWIL1, RFKP2, RALGPS1, RP11-30P21.2, DUX4L4, EIF4E2P2, VSIG10,
RP11-116B19.2, OR4E2, RP11-73B2.6, SOX6, PLA2R1, GSG1, PAPOLG, RP11-688H10.1, OTOP1, RP11-208P4.1, RP11-383G10.3, TMEM196, HMGB1P12, APOBEC3D, GAPDHP42, RP11-301G23.1, FRK, IFT81, TLK1, CTD-2224J9.8, RP1-49C23.1, CA13, NACAP6, ZPBP2, MDH1B,
RP1-138B7.4, ZNF37BP, ZNF28, HOOK3, FAR1P1, XPO6P1, CECR7, CAPZA2, PPP1R42, RP11-760D2.13, EXOG, SLC12A2, ZNF880, MTCO1P42, ZFRP1, RPL21P121, PIH1D2, CYP2S1, OR5B3, PEAK1, GMCL2, AL049794.1, FOLH1, SPARCL1, GNL2P1,
RP11-864G5.1, SSMEM1, CFAP69, KIZ, PCDH8P1, FMO2, ERN2, AC005077.5, RP11-124L9.2, KLHL28, OSTCP8, SPATA31D2P, MAP3K1, GCSHP2, ZNF613, TCAF2, TRIM60P18, PDIK1L, ZNF394, ZNF571, RP11-629B11.4, RP11-64C12.3, RC3H1, ZNF14, ZNF10,
RO60, YAF2, FUT2, AC000367.1, SUMO2P3, DUX4L28, LSM8, AC024937.2, PLEKHM3, OR4G11P, RP11-226E21.4, RP11-503N18.5, MKNK2P1, ZNF441, PHB1P14, IGHVII-44-3, APOOP4, CLN5, PABPC5, C8orf74, ZNF841, RP11-385J1.3, PCMTD1, DPRXP3, C17orf75
